PD146558
Homo sapiens, Probes & Drugs

Targets (6):
- AMPC: biochemical pActivity 4.45
- FBXO3 (F-box protein 3): biochemical pActivity 5.0
- GAA (alpha glucosidase): biochemical pActivity 4.3
- KDM4E (lysine demethylase 4E): biochemical pActivity 4.4
- MAPT (microtubule associated protein tau): biochemical pActivity 4.8
- SMN1 (survival of motor neuron 1, telomeric): biochemical pActivity 7.1
